# Hsp90 deacetylation

Organism: Mus musculus
Source: Gene Ontology annotations
Aspect: biological process
Evidence codes: IMP mutant phenotype

The modification of an Hsp90 protein by removal of acetyl groups.

Genes annotated directly (1):
- Hdac6 (histone deacetylase 6): acts upstream of or within, IMP PMID:17785525

Identifier: GO:0070846
Parent terms: is a protein deacetylation
